# growth plate cartilage chondrocyte development (GO:0003431)

Organism: Mus musculus
Source: miEAA, GO Annotations indirect mature

microRNAs (1):
mmu-let-7e-5p
